Gene list: GOBP_POSITIVE_REGULATION_OF_VITAMIN_METABOLIC_PROCESS
Species: Mus musculus
Database: MSigDB 2026.2.Mm, GO biological process
Description: positive regulation of vitamin metabolic process
Exact source: GO:0046136

Members (8):
- Ifng (interferon gamma)
- Rdh1 (retinol dehydrogenase 1 (all trans))
- Rdh10 (retinol dehydrogenase 10 (all-trans))
- Rdh16 (retinol dehydrogenase 16)
- Rdh16f2 (RDH16 family member 2)
- Rdh19 (retinol dehydrogenase 19)
- Rdh9 (retinol dehydrogenase 9)
- Tnf (tumor necrosis factor)
